TMEM168 (Homo sapiens): relations recorded in curated interaction databases

TMEM168 interacts with ATP2B2 (IntAct/BioGRID) [PMID 28514442, 33961781]; C3orf52 (BioGRID) [PMID 33961781]; CRKL (IntAct/BioGRID) [PMID 25814554]; CRYAB (BioGRID) [PMID 34086898]; FAM174A (IntAct/BioGRID) [PMID 28514442, 33961781]; GTF2IRD1 (BioGRID) [PMID 33961781]; NETO2 (IntAct/BioGRID) [PMID 26496610]; PIGP (IntAct) [PMID 35914814]; PLEKHA4 (BioGRID) [PMID 31091453]; SPP1 (BioGRID) [PMID 22779921]; TRIM67 (BioGRID) [PMID 36215168].